Organism: Homo sapiens
Source: miEAA, miRPathDB Reactome mature

microRNAs (4):
- hsa-miR-200c-3p
- hsa-miR-708-5p
- hsa-miR-365a-3p
- hsa-miR-200b-3p

microRNA set: ZBP1(DAI) mediated induction of type I IFNs
